Organism: Homo sapiens
Source: Enrichr library ARCHS4 TFs Coexp
Set type: genes whose expression correlates most with the named gene across public RNA-seq samples
Resource: http://amp.pharm.mssm.edu/archs4

Genes (299):
ABCC4, ABHD2, AC009133.23, AC074141.1, AC124312.1, ACACA, ACP3, ACP4, ACSS1, AFF1, AGPAT3, AIDA, AKAP9, AMD1, ANKRD13B, ANKRD17, ARFGEF3, ARHGAP32, ARHGAP35, ARHGAP6, ARHGAP8, ARHGEF16, ARHGEF38, ARHGEF7, ASXL1,
ATG2A, ATL3, ATN1, ATP2C1, BAD, BAIAP2, BCAM, BCL9, BCOR, BLTP2, C1orf116, C9orf152, CACNA1B, CACNA1H, CANT1, CANX, CASZ1, CBS, CCDC183, CDC42BPB, CDC42BPG, CDK19, CGREF1, CHD3, CHD6,
CHPT1, CHRNA2, CHRNB2, CLDN8, CLUH, CMBL, COBLL1, CREB3L4, CRISP3, CRYBG1, CTDSPL, CTSF, CWH43, DENND4C, DHRS7, DIDO1, DISP3, DMXL1, DNAH5, DNAJC4, DOP1B, DPP7, ECPAS, EEF1A2, EFNB2,
EHF, EIF4G1, EP300, EPB41L4B, EPN3, ERG, ERGIC1, EVPL, FAAH, FAM174B, FASN, FBRSL1, FGFRL1, FHIP1A, FLNB, FLRT1, FOLH1, FOXA1, FSCN2, GALNT3, GASK1B, GATA2, GOLGB1, GOLM1, GPR137,
GPR149, GPRIN2, GRHL2, H1-0, HDLBP, HECTD4, HID1, HOMER2, HOXA13, HOXB13, HOXC6, HPN, HRH3, HSP90B1, IGF1R, IGSF9B, IHH, IL17RC, IRS2, JAG2, KCNH6, KDM2A, KDM3B, KIAA1217, KIF12,
KIF16B, KLC2, KLK2, KLK3, KLK4, KMT2A, KMT2C, KMT2D, KMT5B, LARP1, LIMCH1, LNX1, LOC102724560, LRFN4, LRRC26, LRRC75B, LRTM2, LTBP3, MAML1, MAML3, MAOA, MARK2, MCCC2, MCM3AP, MED12,
MEN1, MESP1, MIA3, MKI67, MLPH, MTA1, MTCL2, MYBBP1A, MYC, MYH10, MYO6, MYRIP, NAALADL2, NALF2, NAXD, NCOA2, NCOR2, NDRG1, NEDD4L, NET1, NETO1, NFIX, NKX3-1, NPDC1, NSD1,
NUMA1, OPLAH, OTUB1, OVOL2, PAK4, PATJ, PCDHGB2, PCNT, PCNX3, PDE9A, PHF12, PLA1A, PLAAT3, PLCB3, PLCB4, PLEKHH1, PLPP1, PLXNB3, PMEPA1, PNPLA7, PPFIA2, PPP1R14B, PRAC1, PRAC2, PRPF8,
PRR12, PRRC2A, PRRC2B, PRUNE2, PTPN3, PYGO2, RAB1B, RAB20, RAD23B, RAI1, RALGAPA2, RAP1GAP, RASSF3, RBBP8NL, RBM47, REPIN1, RERE, RGL2, RP11-40A7.2, RP11-438J1.1, RP11-810K23.10, RP5-1022E24.6, RPL18AP3, RPL7P16, RPRD2,
SACK1H, SARM1, SCARB2, SCYL1, SEC16A, SETD5, SF3B2, SH3RF1, SHANK2, SHROOM2, SHROOM3, SIM2, SIPA1L3, SLC17A4, SLC25A10, SLC26A1, SLC29A2, SLC44A4, SLC45A3, SLC9A2, SNAPC4, SPATA20, SPDEF, SPINDOC, SPTBN2,
SRMS, SRRM2, SSPOP, SSTR5, STEAP1, STEAP2, SYCP2, SYT7, SYTL2, TANC1, TBC1D9B, TBX3, TCEA3, TCF20, TDRD1, TJP1, TM7SF2, TMPRSS2, TPD52, TRGV9, TRIB1, TRPM8, TRPV6, TRRAP, UBR5,
URB1, USP54, USP9Y, UTRN, VEGFB, VPS13A, VPS51, VWA2, WNK1, WNK2, WNT2, WWC1, ZBTB10, ZBTB7B, ZMYND8, ZNF385B, ZNF462, ZNF577, ZNF608, ZNF609, ZNF614, ZNF615, ZNF649, ZNF664

Set: AR human tf ARCHS4 coexpression
